cystinuria
Xenopus tropicalis, Alliance of Genome Resources disease annotations

An amino acid metabolic disorder that involves the formation of cystine stones in the kidneys, ureter, and bladder.

Identifier: DOID:9266
Synonyms: CSNU; CSNU1; CSNU3; cystinurias; SLC3A1-RELATED CONDITION
Parent terms: is a urolithiasis; is a ureteral disease; is a bladder disease; is a Renal Aminoacidurias; is a amino acid metabolic disorder
Child terms with annotated genes: hypotonia-cystinuria syndrome (1)
Evidence codes: IEA electronic annotation

Associated genes (2):
- slc7a9 (solute carrier family 7 (amino acid transporter light chain, bo,+ system), member 9): implicated via orthology, IEA based on SLC7A9 (Hsa), Slc7a9 (Mmu)
- slc3a1 (solute carrier family 3 (amino acid transporter heavy chain), member 1): implicated via orthology, IEA based on SLC3A1 (Hsa), Slc3a1 (Mmu); IEA based on SLC3A1 (Hsa)

Further genes annotated to more specific terms (1):
camkmt
